Organism: Homo sapiens
Source: Probes & Drugs

Targets (11):
- HDAC1 (histone deacetylase 1): biochemical pActivity 5.96
- HDAC10 (histone deacetylase 10): biochemical pActivity 5.96
- HDAC11 (histone deacetylase 11): biochemical pActivity 5.96
- HDAC2 (histone deacetylase 2): biochemical pActivity 5.96
- HDAC3 (histone deacetylase 3): biochemical pActivity 5.96
- HDAC4 (histone deacetylase 4): biochemical pActivity 5.96
- HDAC5 (histone deacetylase 5): biochemical pActivity 5.96
- HDAC6 (histone deacetylase 6): biochemical pActivity 5.96
- HDAC7 (histone deacetylase 7): biochemical pActivity 5.96
- HDAC8 (histone deacetylase 8): biochemical pActivity 5.96
- HDAC9 (histone deacetylase 9): biochemical pActivity 5.96

Compound: PD183135
